Organism: Schizosaccharomyces pombe
Source: Gene Ontology annotations
Aspect: biological process
Evidence codes: EXP inferred from experiment

Genes annotated directly (1):
- ecl3 (protein Ecl3): involved in, EXP PMID:36779416

Further genes annotated to more specific terms (11):
- csk1 (cyclin-dependent kinase-activating kinase Csk1)
- cdk9 (P-TEFb-associated cyclin-dependent protein kinase Cdk9)
- rpb1 (DNA-directed RNA polymerase II subunit Rpb1)
- duf89 (cobalt/nickel-dependent phosphatase)
- ssu72 (RNA polymerase II CTD phosphatase Ssu72)
- aps1 (diadenosine 5',5'''-p1,p6-hexaphosphate hydrolase Aps1)
- asp1 (inositol hexakisphosphate kinase/inositol pyrophosphate synthase)
- duf8901 (cobalt/nickel-dependent phosphatase)
- tgp1 (plasma membrane glycerophosphodiester transmembrane transporter)
- spx2 (SPX/EXS domain-containing protein)
- pho7 (transcription factor Pho1)

GO term: phosphate ion homeostasis
Any process involved in the maintenance of an internal steady state of phosphate ions within an organism or cell.
Identifier: GO:0055062
Synonyms: Pi homeostasis
Parent terms: is a inorganic ion homeostasis
Child terms with annotated genes: intracellular phosphate ion homeostasis (11)
